Disease: branchiootic syndrome
Species: Homo sapiens
Database: GenCC gene-disease validity submissions
Identifier: MONDO:0018878

Genes (2):
- EYA1 (EYA transcriptional coactivator and phosphatase 1): supportive (autosomal dominant, Orphanet) PMID:9359046 PMID:23840632
- SIX1 (SIX homeobox 1): supportive (autosomal dominant, Orphanet) PMID:15141091
